# viral protein processing

Organism: Canis lupus familiaris
Source: Gene Ontology annotations
Aspect: biological process
Evidence codes: IEA electronic annotation

Any protein maturation process achieved by the cleavage of a peptide bond or bonds within a viral protein.

Genes annotated directly (1):
- SPCS3 (signal peptidase complex subunit 3): involved in, IEA

Identifier: GO:0019082
Parent terms: is a viral process; part of viral gene expression
